Organism: Homo sapiens
Source: Harmonizome dataset HMDB Metabolites of Enzymes
Set type: metabolite
Association: protein-metabolite associations by manual literature curation
Measurement: association by literature curation

Genes (14):
- ABCC4 (ATP binding cassette subfamily C member 4 (PEL blood group))
- ABCC8 (ATP binding cassette subfamily C member 8)
- CYP2C9 (cytochrome P450 family 2 subfamily C member 9)
- CYP2D6 (cytochrome P450 family 2 subfamily D member 6 (gene/pseudogene))
- CYP3A4 (cytochrome P450 family 3 subfamily A member 4)
- CYP3A5 (cytochrome P450 family 3 subfamily A member 5)
- CYP3A7 (cytochrome P450 family 3 subfamily A member 7)
- PPARG (peroxisome proliferator activated receptor gamma)
- PTGS1 (prostaglandin-endoperoxide synthase 1)
- SLC15A1 (solute carrier family 15 member 1)
- SLC15A2 (solute carrier family 15 member 2)
- SLC16A1 (solute carrier family 16 member 1)
- SLC22A6 (solute carrier family 22 member 6)
- UGT1A9 (UDP glucuronosyltransferase family 1 member A9)

Set: Nateglinide
Link: http://www.hmdb.ca/metabolites/HMDB14869
